Organism: Caenorhabditis elegans
Source: WormEnrichr library GO Biological Process 2018
Set type: genes annotated to a Gene Ontology biological process

Genes (19):
- mrpl-1 (39S ribosomal protein L1, mitochondrial)
- C16A3.6 (Protein MAK16 homolog)
- lpd-7 (Pescadillo homolog)
- F53E10.6 (RRP15-like protein)
- Y48A6B.3 (Putative H/ACA ribonucleoprotein complex subunit 2-like protein)
- F44G4.1 (Brix domain-containing protein F44G4.1)
- nsun-1 (26S rRNA (cytosine-C(5))-methyltransferase nsun-1)
- snu-13 (Small nuclear ribonucleoprotein associated homolog 13)
- rpl-7A (Large ribosomal subunit protein eL8)
- eif-6 (Eukaryotic translation initiation factor 6)
- wdr-12 (Ribosome biogenesis protein WDR12 homolog)
- rpl-7 (Large ribosomal subunit protein uL30)
- bop-1 (Ribosome biogenesis protein BOP1 homolog)
- rpl-35 (Large ribosomal subunit protein uL29)
- Y54E10A.10 (Ribosome production factor 2 homolog)
- W09C5.1 (Ribosome biogenesis protein NSA2 homolog)
- rpl-10a (Large ribosomal subunit protein uL1)
- wdr-37 (WD repeat-containing protein 37)
- H06I04.3 (Putative rRNA methyltransferase;rRNA methyltransferase)

Gene set: maturation of LSU-rRNA (GO:0000470)
